# L-serine metabolic process (GO:0006563)

Organism: Caenorhabditis elegans
Source: WormEnrichr library GO Biological Process AutoRIF Predicted zscore
Set type: genes predicted for the term from their co-expression with genes already linked to it

Genes (200):
ubc-17 nrx-1 F10E7.9 C29H12.6 cest-19 sulp-1 cpna-5 pghm-1 dmsr-1 nlp-8 VM106R.1 glc-3 dyn-1 amt-3 inx-1 unc-43 pde-4 nhr-1 ptp-3 unc-73 camt-1 rab-3 unc-104 exp-2 snt-4
arrd-6 twk-17 ccb-1 olrn-1 zfp-1 arcp-1 Y53F4B.12 nrsn-1 unc-13 pde-1 pll-1 pdfr-1 egl-2 daf-19 cha-1 hda-4 miz-1 K09F5.6 sma-9 arrd-17 pitp-1 ZC581.9 dop-2 F28E10.1 nhr-40
cmk-1 nhr-88 jip-1 mgl-3 daf-5 madd-4 M03C11.1 C35E7.4 unc-31 bam-2 nhl-3 unc-7 dmsr-8 hif-1 dop-5 tyra-3 F19C6.3 unc-77 atln-2 C46H11.10 ida-1 mapk-15 unc-80 glb-25 wdfy-3
lin-59 che-3 R04E5.8 aat-5 lgc-39 plc-1 tag-180 marc-5 cdka-1 mfsd-6 mef-2 unc-14 eat-4 frm-3 unc-26 frm-8 unc-103 DH11.5 gpa-7 ilcr-1 sol-1 M02E1.1 F54C9.7 trk-1 dkf-2
ncx-4 tbc-8 kcnl-1 jnk-1 nep-26 gnrr-4 egl-19 unc-53 pkc-1 K05F1.6 cab-1 twk-2 T12A7.2 mig-38 cfi-1 unc-36 gfrl-1 rimb-1 Y43F8C.3 mpz-1 tpa-1 nssp-70 nca-2 nep-11 slo-1
pac-1 F21C10.3 unc-79 syd-1 gar-2 acy-2 F28C1.3 trp-2 pde-3 sad-1 qui-1 unc-1 aex-3 abts-3 ckk-1 W05H12.1 rga-6 ckr-2 tax-6 T28D6.5 che-12 egl-8 H10E21.5 egl-10 cah-6
Y54G2A.26 glb-24 tom-1 trp-1 unc-9 lin-14 T04C9.1 fmil-1 clip-1 unc-2 unc-18 seb-3 rbf-1 unc-10 sipa-1 bug-1 dgk-5 unc-41 sue-1 C03H5.6 gpcp-1 snt-3 dgk-1 F54G2.1 grk-1
K02A6.3 T13H5.1 acy-1 plx-2 F26F12.3 grk-2 rgs-6 dgk-3 unc-16 sul-2 glr-5 jph-1 F32B5.7 kvs-3 pef-1 F54E4.3 F21D12.3 prhg-1 ptl-1 zfh-2 F20D6.8 H01G02.3 cal-4 gbb-1 clh-2
